# PMC6461621-41467 2019 9634 MOESM4 ESM.xlsx-Data S1a-List Of 75 Top-Ranked And Significantly Enriched FDRp 0 01 Autophagy -Lysosomal Related Genes In GSEA Analsyis Of TFEB S142A Vs S142E Mutants TFEB

Organism: Homo sapiens
Source: Enrichr library Rummagene transcription factors
Set type: gene sets mined from supplementary tables of open-access papers
Resource: https://rummagene.com/

Genes (76):
ANPEP, ARL8B, ARSA, ARSB, ARSG, ATG10, ATG13, ATG14, ATG2A, ATG2B, ATG4B, ATG4C, ATG4D, ATG9B, ATP13A2, ATP6V0A4, ATP6V0B, ATP6V0C, ATP6V0D1, ATP6V0E1, ATP6V1A, ATP6V1B1, ATP6V1C1, ATP6V1C2, ATP6V1E1,
ATP6V1F, CD63, CLCN5, CLN3, CTSF, CTSK, CTSO, CTSS, CTSW, DNASE2, DPP4, DPP7, GABARAP, GABARAPL2, GALC, GBA1, GLB1L, GNS, HEXA, HPS3, LAMP2, LAMTOR1, LAMTOR2, LIPA, MAN2B1,
MANBA, MAP1LC3A, MAP1LC3B, MAP1LC3B2, MCOLN1, NAGLU, PIK3C3, RGS19, SCARB2, SGSH, SLC12A4, SLC15A3, SLC17A5, SLC26A11, SLC36A1, SLC44A2, SMPD1, SQSTM1, TFEB, TMEM175, TPP1, ULK1, UVRAG, VAMP1, VPS11,
VPS8

Study: PMC6461621
